# Regulatory T(Treg) cell, Pancreatic islet

Organism: Mus musculus
Source: CellMarker 2.0
Tissue: Pancreatic islet
Condition: normal

Marker genes (2):
- Cd4 (CD4 antigen): experiment (PMID 31740819)
- Foxp3 (forkhead box P3): experiment (PMID 33229539)

Cell Ontology: CL:0000815
Papers: Fast, sensitive, and accurate integration of single cell data with Harmony. Nature methods 2019 (PMID 31740819) | Cytocidal Macrophagein symbiosis with CD4 and CD8 T cell cause acute diabetes following checkpoint blockade of PD-1 in NOD mice. Proceedings of the National Academy of Sciences of the United States of America 2020 (PMID 33229539)
